# familial hepatic adenoma

Organism: Danio rerio
Source: Alliance of Genome Resources disease annotations
Evidence codes: IEA electronic annotation

A hepatocellular adenoma characterized by highly vascularized liver adenomas that has material basis in homozygous or compound heterozygous mutation in the HNF1A gene on chromosome 12q24.31.

Associated genes (1):
- hnf1a (HNF1 homeobox a): implicated via orthology, IEA based on HNF1A (Hsa)

Identifier: DOID:0111366
Synonyms: familial hepatic adenomas; familial liver cell adenomas
Parent terms: is a autosomal recessive disease; is a hepatocellular adenoma
